maple syrup urine disease
Rattus norvegicus, Alliance of Genome Resources disease annotations

An organic acidemia that is caused by a deficiency of decarboxylase leading to high concentrations of valine, leucine, isoleucine, and alloisoleucine in the blood, urine, and cerebrospinal fluid and characterized by an odor of maple syrup to the urine, vomiting, hypertonicity, severe mental retardation, seizures, and eventually death unless the condition is treated with dietary measures.

Identifier: DOID:9269
Synonyms: BCKD deficiency; branched chain alpha keto acid dehydrogenase deficiency; Branched Chain Ketoaciduria; Branched-Chain Ketoacidurias; Classical Maple Syrup Urine Disease; Classic Maple Syrup Urine Disease
Parent terms: is a organic acidemia; is a Metabolic Brain Diseases, Inborn; is a amino acid metabolic disorder
Child terms with annotated genes: maple syrup urine disease type IA (1); dihydrolipoamide dehydrogenase deficiency (1); mild variant of maple syrup urine disease (1); maple syrup urine disease type IB (1); maple syrup urine disease type II (1)
Evidence codes: IEA electronic annotation

Associated genes (4):
- Dbt (dihydrolipoamide branched chain transacylase E2): implicated via orthology, IEA based on Dbct (Dme), dbt (Dre)
- Bckdha (branched chain keto acid dehydrogenase E1 subunit alpha): implicated via orthology, IEA based on BCKDHA (Hsa), Bckdha (Dme)
- Bcat2 (branched chain amino acid transaminase 2): implicated via orthology, IEA based on Bcat2 (Mmu)
- Bckdhb (branched chain keto acid dehydrogenase E1 subunit beta): implicated via orthology, IEA based on BCKDHB (Hsa)

Further genes annotated to more specific terms (2):
- Dld (dihydrolipoamide dehydrogenase)
- Ppm1k (protein phosphatase, Mg2+/Mn2+ dependent, 1K)
